Set: Tyrosinemia type 2
Species: Homo sapiens
Database: Enrichr library Rare Diseases AutoRIF ARCHS4 Predictions
Set type: genes associated with a disease
Resource: https://amp.pharm.mssm.edu/geneshot/

Genes (200):
A1BG, A1CF, AADAC, ABCB11, ABCB4, ABCG5, ABCG8, ACAA1, ACOT12, ACOX2, ACSM2A, ACSM2B, ACSM5, ACY1, ADH1A, ADH1C, ADH4, ADH6, ADI1, AFM, AGT, AGXT, AGXT2, AKR1C4, ALB,
ALDH4A1, AMBP, AMDHD1, ANG, ANGPTL3, AOX1, APCS, APOA5, APOC1, APOC2, APOC3, APOC4-APOC2, APOF, APOH, ARG1, ASGR2, ASL, AZGP1P1, BAAT, BHMT, BHMT2, C2, C3, C3P1, C4A,
C4BPA, C5, C6, C8A, C8B, C9, CERS2, CES1, CFB, CFHR1, CFHR2, CFHR3, CFHR4, CFHR5, CLUH, CPB2, CPN1, CRYAA, CYP2A6, CYP2B6, CYP2C18, CYP2C8, CYP2C9, CYP2D6, CYP2E1,
CYP4A11, CYP4A22, CYP4F2, CYP8B1, DPYS, EHHADH, ENTPD5, EPHX1, F11, F12, F13B, F2, F7, F9, FCN2, FGA, FGB, FGG, FGL1, FMO3, FMO5, FTCD, FURIN, G6PC1, GBP7,
GCKR, GJB1, GLYAT, GLYATL1, GLYCTK, GNMT, GPT, GYS2, HAO1, HAO2, HGD, HGFAC, HMGCS2, HNF4A, HP, HPD, HPN, HPR, HPX, HRG, HSD17B6, IGFALS, INHBC, ITIH1, ITIH2,
ITIH3, ITIH4, KNG1, LPA, MASP2, MAT1A, MBL2, MGAT4B, MLXIPL, MST1, MST1P2, MTND4P20, NAT2, NR1H4, NR1I2, OAF, ORM1, ORM2, OSGIN1, OTC, P4HB, PAH, PC, PCK1, PCK2,
PCYT2, PGLYRP2, PKLR, PLG, PLGLB2, PON1, POR, PROC, PRODH2, RBP4, RBP5, RP4-608O15.3, RP5-966M1.6, SAA4, SARDH, SDS, SEC16B, SEPHS2, SERPINA1, SERPINA4, SERPINC1, SERPIND1, SERPINF2, SHMT1, SLC10A1,
SLC22A1, SLC22A7, SLC25A10, SLC25A47, SLC27A2, SLC28A1, SLC2A2, SLC38A3, SLC39A14, SLCO1B1, SLCO1B3, STEAP3, TAT, TDO2, TF, TFR2, TMPRSS6, TST, UGT1A3, UGT1A4, UGT2B10, UGT2B4, UGT2B7, UROC1, VTN
